Organism: Mus musculus
Source: TFLink, small-scale evidence

Targets (26):
- Nanog (Nanog homeobox): chromatin immunoprecipitation assay, inferred by curator [GTRD, ORegAnno, PAZAR, TRRUST]; PMID 26578589, 18971253, 27924024, 23649632, 29087512
- H19 (H19, imprinted maternally expressed transcript): inferred by curator [TRRUST]; PMID 29087512, 20427289
- Dapk1 (death associated protein kinase 1): chromatin immunoprecipitation assay, inferred by curator [GTRD, TRRUST]; PMID 29087512, 27924024, 11740493
- Col5a1 (collagen, type V, alpha 1): chromatin immunoprecipitation assay, inferred by curator [GTRD, TRED]; PMID 27924024, 17202159
- Rgcc (regulator of cell cycle): chromatin immunoprecipitation assay, inferred by curator [GTRD, TRRUST]; PMID 21613609, 29087512, 27924024
- Il2 (interleukin 2): inferred by curator [TRRUST]; PMID 21862595, 29087512
- Becn1 (beclin 1, autophagy related): chromatin immunoprecipitation assay, inferred by curator [GTRD, TRRUST]; PMID 27924024, 29087512, 25931117
- Col1a1 (collagen, type I, alpha 1): chromatin immunoprecipitation assay, inferred by curator [GTRD, TRED]; PMID 27924024, 17202159
- Gnrhr (gonadotropin releasing hormone receptor): inferred by curator [TRED]; PMID 17202159
- Acvr1b (activin A receptor, type 1B): chromatin immunoprecipitation assay, inferred by curator [GTRD, TRED]; PMID 27924024, 17202159
- Fshb (follicle stimulating hormone beta): inferred by curator [TRRUST]; PMID 20371653, 29087512
- Il9 (interleukin 9): inferred by curator [TRRUST]; PMID 29087512, 23913959, 24108699
- Gadd45b (growth arrest and DNA-damage-inducible 45 beta): chromatin immunoprecipitation assay, inferred by curator [GTRD, TRRUST]; PMID 12933797, 29087512, 27924024
- Cdkn1a (cyclin dependent kinase inhibitor 1A): chromatin immunoprecipitation assay, inferred by curator [GTRD, TRRUST]; PMID 29087512, 27924024, 11466619
- Col3a1 (collagen, type III, alpha 1): inferred by curator [TRED]; PMID 17202159
- Foxp3 (forkhead box P3): inferred by curator [TRRUST]; PMID 20667820, 29087512
- Gsc (goosecoid homeobox): chromatin immunoprecipitation assay, inferred by curator [GTRD, TRRUST]; PMID 27924024, 29087512, 16055724, 9702197
- Fbln5 (fibulin 5): chromatin immunoprecipitation assay, inferred by curator [GTRD, TRRUST]; PMID 16837650, 29087512, 27924024
- Hes1 (hes family bHLH transcription factor 1): chromatin immunoprecipitation assay, inferred by curator [GTRD, TRRUST]; PMID 17981798, 29087512, 27924024
- Pparg (peroxisome proliferator activated receptor gamma): inferred by curator [TRRUST]; PMID 21836474, 29087512
- Acta2 (actin alpha 2, smooth muscle, aorta): chromatin immunoprecipitation assay, inferred by curator [GTRD, TRRUST]; PMID 15306544, 29087512, 27924024
- Foxh1 (forkhead box H1): chromatin immunoprecipitation assay, inferred by curator [GTRD, TRED]; PMID 27924024, 17202159
- Hoxd11 (homeobox D11): inferred by curator [TRRUST]; PMID 29087512, 24016758
- Afp (alpha fetoprotein): chromatin immunoprecipitation assay, inferred by curator [GTRD, TRRUST]; PMID 20348100, 29087512, 27924024
- Tgfb1 (transforming growth factor, beta 1): chromatin immunoprecipitation assay, inferred by curator [GTRD, TRED]; PMID 27924024, 17202159
- Skil (SKI-like proto-oncogene): chromatin immunoprecipitation assay, inferred by curator [GTRD, TRRUST]; PMID 27924024, 29087512, 16314499

Transcription factor: Smad2 (SMAD family member 2)
